Gene list: nelfinavir CTD 00007329
Species: Homo sapiens
Database: Enrichr library DSigDB
Set type: genes related to a drug: targets, kinase assay hits, perturbation signatures and literature links
Resource: http://tanlab.ucdenver.edu/DSigDB/DSigDBv1.0/

Genes (44):
- MAP1LC3B (microtubule associated protein 1 light chain 3 beta)
- ABCG2 (ATP binding cassette subfamily G member 2 (JR blood group))
- CASP3 (caspase 3)
- ABCC2 (ATP binding cassette subfamily C member 2)
- HSPA5 (heat shock protein family A (Hsp70) member 5)
- LEP (leptin)
- CDK2 (cyclin dependent kinase 2)
- CDC25A (cell division cycle 25A)
- CYP3A4 (cytochrome P450 family 3 subfamily A member 4)
- ATF6 (activating transcription factor 6)
- INHBE (inhibin subunit beta E)
- RB1 (RB transcriptional corepressor 1)
- CCL3 (C-C motif chemokine ligand 3)
- ATF3 (activating transcription factor 3)
- FASN (fatty acid synthase)
- ABCB1 (ATP binding cassette subfamily B member 1)
- MBTPS2 (membrane bound transcription factor peptidase, site 2)
- MCL1 (MCL1 apoptosis regulator, BCL2 family member)
- DDIT3 (DNA damage inducible transcript 3)
- ABCB11 (ATP binding cassette subfamily B member 11)
- CCL2 (C-C motif chemokine ligand 2)
- ATXN2 (ataxin 2)
- MDM4 (MDM4 regulator of p53)
- CCND3 (cyclin D3)
- IL1B (interleukin 1 beta)
- ADIPOQ (adiponectin, C1Q and collagen domain containing)
- CYP1A1 (cytochrome P450 family 1 subfamily A member 1)
- MDM2 (MDM2 proto-oncogene)
- TNF (tumor necrosis factor)
- CASP7 (caspase 7)
- ATF4 (activating transcription factor 4)
- EIF2A (eukaryotic translation initiation factor 2A)
- CYP3A5 (cytochrome P450 family 3 subfamily A member 5)
- PCNA (proliferating cell nuclear antigen)
- CHRM4 (cholinergic receptor muscarinic 4)
- SREBF1 (sterol regulatory element binding transcription factor 1)
- IDH1 (isocitrate dehydrogenase (NADP(+)) 1)
- TDP1 (tyrosyl-DNA phosphodiesterase 1)
- CASP8 (caspase 8)
- ALB (albumin)
- IL6 (interleukin 6)
- CHRM5 (cholinergic receptor muscarinic 5)
- CHRM1 (cholinergic receptor muscarinic 1)
- ABCC1 (ATP binding cassette subfamily C member 1 (ABCC1 blood group))
